Set: EBF1 mouse
Species: Mus musculus
Database: Enrichr library TRRUST Transcription Factors 2019
Set type: curated targets of a transcription factor
Resource: https://www.grnpedia.org/trrust/

Genes (9):
Cd79a, Blk, Zfp521, Pax5, Pparg, Tac4, Omp, Zfp423, Igll1
